# PMC7532371 F5

Organism: Homo sapiens
Source: Enrichr library PFOCR Pathways 2023
Set type: genes read from a pathway figure of a published paper
Resource: https://pfocr.wikipathways.org/

Genes (30):
- ATP1A1 (ATPase Na+/K+ transporting subunit alpha 1)
- BICD2 (BICD cargo adaptor 2)
- CRYAB (crystallin alpha B)
- DCTN4 (dynactin subunit 4)
- DCTN5 (dynactin subunit 5)
- EGFR (epidermal growth factor receptor)
- GRB2 (growth factor receptor bound protein 2)
- HSP90AA1 (heat shock protein 90 alpha family class A member 1)
- HSP90AB1 (heat shock protein 90 alpha family class B member 1)
- HSPA4 (heat shock protein family A (Hsp70) member 4)
- HSPB6 (heat shock protein family B (small) member 6)
- HSPB8 (heat shock protein family B (small) member 8)
- LMNA (lamin A/C)
- LMTK1 (lemur tail kinase 1)
- MAGED1 (MAGE family member D1)
- MAPRE1 (microtubule associated protein RP/EB family member 1)
- MLF2 (myeloid leukemia factor 2)
- MTMR1 (myotubularin related protein 1)
- MTMR2 (myotubularin related protein 2)
- NEFH (neurofilament heavy chain)
- NEFL (neurofilament light chain)
- NIN (ninein)
- NINL (ninein like)
- PKN1 (protein kinase N1)
- PNISR (PNN interacting serine and arginine rich protein)
- SBF2 (SET binding factor 2)
- SCLT1 (sodium channel and clathrin linker 1)
- SNW1 (SNW domain containing 1)
- STUB1 (STIP1 homology and U-box containing protein 1)
- TMEM17 (transmembrane protein 17)

Study: PMC7532371
